Organism: Danio rerio
Source: Gene Ontology annotations
Aspect: cellular component
Evidence codes: IBA biological aspect of ancestor

Genes annotated directly (1):
- igfals: part of, IBA

GO term: insulin-like growth factor ternary complex
A complex of three proteins, which in animals is approximately 150kDa and consists of the insulin-like growth factor (IGF), the insulin-like growth factor binding protein-3 (IGFBP-3), or -5 (IGFBP-5) and an acid-labile subunit (ALS). The complex plays a role in growth and development.
Identifier: GO:0042567
Synonyms: IGF ternary complex
Parent terms: is a insulin-like growth factor binding protein complex
